Organism: Rattus norvegicus
Source: Rat Genome Database disease ontology annotations
Evidence codes: ISO sequence orthology

Genes annotated directly (1):
- Ctns (cystinosin, lysosomal cystine transporter): ISO from ClinVar PMID:12204010

Disease: Abderhalden-Kaufmann-Lignac Syndrome
Identifier: DOID:9004409
Synonyms: Abderhalden-Lignac-Kaufmann disease
Parent terms: is a cystinosis; is a syndrome
